# multicellular organismal-level water homeostasis

Organism: Canis lupus familiaris
Source: Gene Ontology annotations
Aspect: biological process
Evidence codes: IEA electronic annotation; ISS sequence or structural similarity

A chemical homeostatic process involved in the maintenance of a steady state level of water within extracellular body fluids, such as blood, xylem or phloem, of a multicellular organism. This is distinct from maintenance of cellular homeostasis, which occurs within a cell.

Genes annotated directly (2):
- SCNN1B (sodium channel epithelial 1 subunit beta): involved in, IEA; ISS
- CFTR (CF transmembrane conductance regulator): involved in, IEA; ISS

Genes annotated directly: involved in, IEA (4):
- AQP1 (aquaporin 1)
- SCNN1A (sodium channel epithelial 1 subunit alpha)
- TRPV4 (transient receptor potential cation channel subfamily V member 4)
- SCNN1G (sodium channel epithelial 1 subunit gamma)

Further genes annotated to more specific terms (3):
ADCY6, AQP2, AVPR2

Identifier: GO:0050891
Synonyms: multicellular organismal water homeostasis
Parent terms: is a regulation of body fluid levels; is a multicellular organismal-level chemical homeostasis
Child terms with annotated genes: renal water homeostasis (4)
